# impotence

Organism: Homo sapiens
Source: Harmonizome dataset GWASdb SNP-Phenotype Associations
Set type: phenotype
Association: gene-phenotype associations by manual GWAS curation
Measurement: genetic association by data aggregation from genome-wide association and other genetic association studies

Genes (16):
IRF4, ACOXL, FSHR, SP140, TTC7A, IRF8, PTGFRN, LRP1B, FARP2, PHACTR2, AOPEP, RMDN2, GLI2, CELA2A, F13B, CNNM3

Link: http://jjwanglab.org/gwasdb/gwasdb2/gwasdb2/go_trait/HP:0000802
